RPF1 (Saccharomyces cerevisiae): relations recorded in curated interaction databases

RPF1 interacts with BMS1 (IntAct) [PMID 16429126]; CCR4 (BioGRID) [PMID 29158339]; HAS1 (IntAct/BioGRID) [PMID 11805826, 16429126]; LSG1 (IntAct) [PMID 16429126]; MAK16 (IntAct/BioGRID) [PMID 25877921]; MDN1 (IntAct) [PMID 16429126]; MRT4 (IntAct) [PMID 16429126]; NIP7 (IntAct) [PMID 16429126]; NMD3 (IntAct) [PMID 16429126]; NOC4 (BioGRID) [PMID 29361028]; NOP2 (IntAct/BioGRID) [PMID 11805826, 16429126]; NOP58 (BioGRID) [PMID 21558325]; NSA2 (IntAct) [PMID 16429126]; ORC1 (BioGRID) [PMID 20595233]; PWP1 (IntAct) [PMID 16429126]; RPF2 (IntAct/BioGRID) [PMID 16429126, 21926967, 23788678, 28115637]; RPL13A (IntAct) [PMID 16429126]; RPL18A (IntAct) [PMID 16429126]; RPL23A (IntAct) [PMID 16429126]; RPL27A (IntAct) [PMID 16429126]; RPL28 (IntAct) [PMID 16429126]; RPL3 (IntAct) [PMID 16429126]; RPL30 (IntAct) [PMID 16429126]; RPL35A (IntAct) [PMID 16429126]; RPL38 (IntAct) [PMID 16429126].
RPF1 interacts with RPL5 (IntAct/BioGRID) [PMID 16429126]; RPL7A (IntAct/BioGRID) [PMID 16429126]; RRP1 (IntAct/BioGRID) [PMID 15100437, 16429126]; RRP12 (IntAct) [PMID 16429126]; RRP15 (BioGRID) [PMID 15769876]; SSA1 (IntAct) [PMID 19536198]; SSA2 (IntAct) [PMID 19536198]; TYW1 (IntAct) [PMID 16429126]; URB1 (IntAct) [PMID 16429126]; URB2 (IntAct/BioGRID) [PMID 16429126, 25877921]; UTP20 (IntAct) [PMID 16429126].